GO term: DNA replication proofreading
Species: Dictyostelium discoideum
Database: Gene Ontology annotations
Description: Correction of replication errors by DNA polymerase using a 3'-5' exonuclease activity.
Identifier: GO:0045004
Parent terms: is a DNA repair; is a DNA-templated DNA replication maintenance of fidelity
Aspect: biological process
Evidence codes: IBA biological aspect of ancestor

Genes annotated directly (2):
- DDB_G0283189 (hypothetical protein): involved in, IBA
- polD1 (DNA polymerase delta catalytic subunit): involved in, IBA
